Set: HS281T
Species: Homo sapiens
Database: Harmonizome dataset CCLE Cell Line Gene CNV Profiles
Set type: cell line
Association: gene-cell line associations by copy number variation of gene across cell lines
Measurement: copy number variation by microarray

High copy number (22):
- TFG (trafficking from ER to golgi regulator)
- ADGRG7 (adhesion G protein-coupled receptor G7)
- MCF2L (MCF.2 cell line derived transforming sequence like)
- MIR548AI (microRNA 548ai)
- STK10 (serine/threonine kinase 10)
- SHLD2 (shieldin complex subunit 2)
- SDK1 (sidekick cell adhesion molecule 1)
- MATN1-AS1 (MATN1 antisense RNA 1)
- MATN1 (matrilin 1)
- FAM74A1 (family with sequence similarity 74 member A1)
- MIR4420 (microRNA 4420)
- LAPTM5 (lysosomal protein transmembrane 5)
- SPATA31A1 (SPATA31 subfamily A member 1)
- OR11H2 (olfactory receptor family 11 subfamily H member 2)
- OR4K1 (olfactory receptor family 4 subfamily K member 1)
- OR4K5 (olfactory receptor family 4 subfamily K member 5)
- OR4M1 (olfactory receptor family 4 subfamily M member 1)
- OR4Q3 (olfactory receptor family 4 subfamily Q member 3)
- OR4K2 (olfactory receptor family 4 subfamily K member 2)
- OR4N2 (olfactory receptor family 4 subfamily N member 2)
- LOC642361 (uncharacterized LOC642361)
- SLC25A37 (solute carrier family 25 member 37)

Low copy number (33):
HSPA7, FCGR3B, FCGR2C, LARP1, YEATS2, MKX, TMCC3, LCE2C, ELOVL6, XKR4, MYO1E, HLA-DQB1, SLC2A9, ELMO1, GLDC, BORCS5, ROBO2, TSPYL6, SLC8A1-AS1, CFHR3, DNAJC24, TTLL5, ANK3, ACYP2, UGT2B15,
FAM153A, TTTY11, RBMY1A3P, RBMY3AP, TRIM49, SCAP, TTTY19, TTTY18
